Organism: Homo sapiens
Source: Enrichr library Jensen DISEASES
Set type: genes associated with a disease
Resource: http://diseases.jensenlab.org/

Genes (10):
- BIN1 (bridging integrator 1)
- CCDC78 (coiled-coil domain containing 78)
- CFL2 (cofilin 2)
- CNTN1 (contactin 1)
- HACD1 (3-hydroxyacyl-CoA dehydratase 1)
- KLHL40 (kelch like family member 40)
- KLHL41 (kelch like family member 41)
- KY (kyphoscoliosis peptidase)
- LMOD3 (leiomodin 3)
- TPM3 (tropomyosin 3)

Set: Congenital myopathy
